Phenotype: normal actin filament binding
Species: Schizosaccharomyces pombe
Database: PomBase single-locus phenotype annotations
Description: A molecular function phenotype in which the binding of a protein to one or more actin filaments is normal (i.e. indistinguishable from wild type). The relevant actin-binding protein may be encoded by the mutated gene, or by a different gene.
Identifier: FYPO:0006024
Synonyms: normal F-actin binding; normal filamentous actin binding
Parent terms: is a normal protein-protein interaction

Genes whose perturbation gives this phenotype (2):
- cdc8 (tropomyosin): cdc8-AS (amino_acid_insertion, Not assayed or wild type, Western blot assay) PMID:17452625
- fim1 (fimbrin): fim1-A2 (partial_amino_acid_deletion, Overexpression, Other) PMID:11694585; fim1-A12 (partial_amino_acid_deletion, Overexpression, Other) PMID:11694585
